# Hereditary Breast and Ovarian Cancer Syndrome

Organism: Homo sapiens
Source: DisGeNET, curated associations
Class: Neoplastic Process

Associated genes (14):
- BRCA1 (BRCA1 DNA repair associated): score 0.80; CTD, GENOMICS_ENGLAND, ORPHANET; 5 papers
- BRCA2 (BRCA2 DNA repair associated): score 0.80; CTD, GENOMICS_ENGLAND, ORPHANET; 4 papers
- RAD51C (RAD51 paralog C): score 0.50; ORPHANET; 2 papers
- TP53 (tumor protein p53): score 0.50; ORPHANET; 2 papers
- CHEK2 (checkpoint kinase 2): score 0.46; ORPHANET; 1 papers
- PALB2 (partner and localizer of BRCA2): score 0.46; ORPHANET; 1 papers
- RAD51D (RAD51 paralog D): score 0.42; ORPHANET; 1 papers
- BRIP1 (BRCA1 interacting DNA helicase 1): score 0.41; ORPHANET; 1 papers
- BARD1 (BRCA1 associated RING domain 1): score 0.40; ORPHANET; 1 papers
- MRE11 (MRE11 double strand break repair nuclease): score 0.40; ORPHANET; 2 papers
- NBN (nibrin): score 0.40; ORPHANET; 2 papers
- PTEN (phosphatase and tensin homolog): score 0.33; ORPHANET; 1 papers
- RAD51 (RAD51 recombinase): score 0.30; ORPHANET; 2 papers
- RAD50 (RAD50 double strand break repair protein): score 0.30; ORPHANET; 2 papers

UMLS: C0677776
